Trastuzumab Action Pathway
Homo sapiens, SMPDB, Enrichment Map gene sets

Identifier: SMP0000476

Genes (1):
EGFR
